Organism: Homo sapiens
Source: ChEA3 tissue library, skin
Content: genes co-expressed with the factor in samples of this tissue

Co-expressed genes (300):
KRT8P39, RP3-343K2.4, NUP205, KRT8P33, PATZ1, RP11-100G15.10, CTD-2302E22.5, USP11, IGF2BP1, TENM3, AC213203.1, DHX9, SPRY4, TICRR, HIC2, GMDS, CELF1, EWSR1, PFAS, SPINDOC, DHX15, RBM12, IGF2BP3, ZNF496, MSH6,
SPRY2, SF3B3, XRN2, ZNF484, POLR3A, URB2, RFWD3, RP11-647O20.1, KRT8P6, RP11-1113L8.7, DYRK3, RP11-2P2.1, RP11-751L19.1, ZBTB12, MYH10, ORC1, ZNF510, NDUFS5P1, AEN, LMNB1, CHML, SMARCE1P7, HEATR1, DHX30, CRYBA4,
NUCLEOLIN, SMARCD1, KDM1A, PPM1G, FLVCR1, MEX3A, SYT1, HSP90AB1, TTI1, PCDHA11, ACIN1, ZNF696, PLCH1, CHD4, RP11-667M19.9, CRMP1, CBX2, LIG3, ADNP2, HSPD1, SMARCA4, WDR6, CAPRIN1, XPO5, TUBB2B,
AC009274.6, ILF3, UBFD1, SAAL1, CELSR3, BRSK2, MPDZ, RP11-90O23.1, XPO1, RNPS1, RP11-382A20.3, MSH2, GMPS, CKAP5, SALL2, CDC25A, RP11-78E6.1, AC112497.1, TMEM151B, IGFBPL1, BRSK1, CASP3P1, ZNF48, PIP5K1A, MANEAL,
TP53BP2, HEATR6, SART3, YPEL4, LRRC4B, RP11-1148O4.1, LSM3P2, ZSCAN25, DHX37, ZNF836, CTC-360J11.7, NIPSNAP1, DDX1, WSCD1, SUPT16H, PEG10, RP11-430H12.2, HEXIM2, NASP, IPO9, PPM1E, AL365181.1, MTOR, GRIK4, PAICS,
HASPIN, OR4G2P, RP11-144G6.13, POLR1A, KCNQ2, SEPTIN3, ACSM4, CTC-281F24.5, CTD-2561J22.2, PDPR, ZFP1, RP11-216N14.5, CXXC1P1, BSN, CHST10, LRP8, RP11-678G14.5, NDUFAB1P1, MCM7, USP10, CHRNB2, MARCKSL1, SHD, TMEM178B, TPT1P10,
HSPA4, COL2A1, SMARCC1, RCOR2, IGDCC3, ACVR2B, CTD-2561J22.1, AC069213.4, BRD2, CTD-2349P21.1, SOX3, IPO5, SNRNP200, LRPPRC, ZNF767P, SAFB, NXPH2, RP11-344E13.1, MORC2, C1orf226, CAD, AMT, KRT8P10, PHF21B, SPSB4,
RHBDL3, ARHGAP19, GOLM1, TRIM28, SLC45A3, BUB1B, ZMYM3, NXPH1, JRK, SUPT7L, SEC14L1, PRKDC, GCN1, CCDC177, PIK3R4, SNX22, ADD2, ZNF84, ZNF687, AATF, DTL, GTF3C4, RP11-91K8.2, CCAR2, ZNF618,
PARP1, LDHB, SOCS2, PSPC1, ANAPC1, TOX3, PPRC1, MCM2, FHOD3, NES, APC2, ANP32A, UBA1, SSRP1, TOP3A, FANCA, CHEK1, RP11-364B14.3, HNRNPAB, GNG5P3, PCDHAC1, CHAMP1, KIFC1, PODXL2, TASOR2,
ACTN4P2, NINL, FUS, BRD9, TCOF1, EIF4G2, MMP24, GBX2, DPYSL5, ZNF134, LLGL1, AC104389.32, ZNF609, CTC-571O20.1, EFNA2, DCAF13P2, SUGP2, HACD3, ADGRV1, ZNF423, KPNB1, FANCG, CRB2, HDAC2, PDE8A,
MAT2A, RP11-271K11.5, SEMA5B, API5, CAMKV, TTLL4, RUVBL1, LRRC4, RAB39A, NPM1, ZNF232, SETDB1, TNRC18P2, PDCD11, KLHL23, HNRNPC, TRIM44, ST8SIA2, TMEM121B, BTBD17, PLCG1, CBX1, RSL24D1P5, ARID3B, RP11-432B6.3,
RP11-173M1.5, AMBRA1, PRPF8, ALDH18A1, DHX34, BICD1, MACROH2A2, RP11-18B3.3, B4GALNT4, DGKD, TRAF4, PTBP1, SMG5, E2F3, USP28, ESPL1, PRTG, CTD-3162L10.5, DDX11, QSOX2, CCT4, CCT2, FAM169A, HNRNPFP1, SULT6B1

Transcription factor: ZKSCAN2 (zinc finger with KRAB and SCAN domains 2)
